Organism: Sus scrofa
Source: Gene Ontology annotations
Aspect: molecular function
Evidence codes: IBA biological aspect of ancestor; IEA electronic annotation

Genes annotated directly (1):
- GPLD1: enables, IEA; IBA

GO term: GPI anchor phospholipase D activity
Catalysis of the reaction: glycoprotein phosphatidylinositol + H2O = phosphatidate + glycoprotein inositol, by cleavage of the second phosphodiester bond between the phosphate and phospholipid.
Identifier: GO:0004621
Synonyms: glycoprotein-phosphatidylinositol phosphatidohydrolase activity; glycosylphosphatidyl inositol-anchor protein phospholipase D activity; GPI-PLD activity
Parent terms: is a D-type glycerophospholipase activity
